Organism: Mus musculus
Source: Alliance of Genome Resources curated wild-type expression (part 2 of 6)
Aspect: anatomical structure

Genes expressed here, continued:
- Lpin3: (TS28, knock-in reporter) PMID:24194600
- Mcm5: (TS22, RNA in situ) PMID:14681479
- Dcn: (TS22, RNA in situ) PMID:14681479
- Bcl6: (TS28, RT-PCR)
- Pcbp3: (TS22, RNA in situ) PMID:14681479
- Ccl9: (TS28, knock-in reporter) PMID:24194600; (TS28, RT-PCR)
- Skint7: (TS28, RT-PCR) PMID:18408721
- Capn5: (TS28, RT-PCR)
- Pkm: (TS22, RNA in situ) PMID:14681479
- Lmod1: (TS28, immunohistochemistry) PMID:22157009; (TS28, western) PMID:22157009; 1 more
- Igbp1b: (TS23, RNA in situ)
- Pdgfd: (TS23, RNA in situ)
- Urb1: (TS22, RNA in situ) PMID:12466854
- Etl4: (TS23, RNA in situ) PMID:26678520
- Zfp709 (zinc finger protein 709): (TS23, RNA in situ)
- Baz2b: (TS23, RNA in situ)
- Prc1: (TS22, RNA in situ) PMID:14681479
- Trps1: (TS23, RNA in situ); (TS23, RNA in situ) PMID:21267068
- Nop10: (TS28, knock-in reporter) PMID:24194600
- Tmprss2: (TS28, RT-PCR) PMID:20152175
- Maml3: (TS23, RNA in situ)
- Kif1b (kinesin family member 1B): (TS23, RNA in situ); (TS28, knock-in reporter) PMID:24194600
- Cyp3a11: (TS22, RNA in situ) PMID:14681479
- Dmrt2: (TS23, RNA in situ); (TS22, RT-PCR) PMID:12609607
- Ptch2: (TS28, RT-PCR)
- Rabl3: (TS23, RNA in situ)
- Crebbp: (TS23, RNA in situ)
- Dbt: (TS22, RNA in situ) PMID:14681479
- B3galt2: (TS28, RT-PCR)
- Id2 (inhibitor of DNA binding 2): (TS23, RNA in situ)
- Kat7: (TS23, RNA in situ)
- Rida: (TS28, RT-PCR)
- Dyrk1a (dual-specificity tyrosine phosphorylation regulated kinase 1a): (TS22, RNA in situ) PMID:12466854
- Stat5b: (TS23, RNA in situ); (TS28, RT-PCR)
- Map2k4: (TS22, RNA in situ) PMID:14681479
- Ctsa: (TS22, RNA in situ) PMID:14681479
- Bid: (TS28, RT-PCR)
- App (amyloid beta precursor protein): (TS22, RNA in situ) PMID:12466854; (TS22, RNA in situ) PMID:14681479
- Zfp120: (TS23, RNA in situ)
- Zfp52: (TS23, RNA in situ)
- Dhx30: (TS28, knock-in reporter) PMID:24194600
- Setd5: (TS22, RNA in situ) PMID:14681479
- Ctcf: (TS28, RT-PCR)
- Llgl2: (TS28, knock-in reporter) PMID:24194600; (TS23, RNA in situ) PMID:21267068
- Cmtr2: (TS28, knock-in reporter) PMID:24194600
- Rarb: (TS28, RNA in situ); (TS26, RT-PCR) PMID:19303107; 3 more
- Arhgap11a: (TS22, RNA in situ) PMID:14681479
- Pon3: (TS28, RT-PCR)
- Rlf (rearranged L-myc fusion sequence): (TS23, RNA in situ)
- Sstr1: (TS28, RT-PCR)
- Map2k1: (TS22, RNA in situ) PMID:14681479
- Trappc10: (TS22, RNA in situ) PMID:14681479
- Tmed2: (TS28, RT-PCR) PMID:36627242
- Fam120b: (TS28, knock-in reporter) PMID:24194600
- Bbs4: (TS28, knock-in reporter) PMID:24194600
- Ghrh: (TS28, RT-PCR)
- Sohlh2: (TS23, RNA in situ)
- Rybp: (TS23, RNA in situ)
- Zfp286: (TS23, RNA in situ)
- Pmel: (TS22, RNA in situ) PMID:14681479
- Eps8l2: (TS24, RNA in situ) PMID:14565974; (TS23, RNA in situ) PMID:21267068
- Med7: (TS23, RNA in situ)
- Rab20: (TS28, knock-in reporter) PMID:24194600
- Sack1f: (TS23, RNA in situ) PMID:21267068
- Xpnpep3: (TS28, knock-in reporter) PMID:24194600
- Sema6c: (TS28, RT-PCR); (TS28, knock-in reporter)
- Laptm5: (TS28, RT-PCR)
- Snapc1: (TS23, RNA in situ)
- Golga7: (TS28, knock-in reporter) PMID:24194600
- Urod: (TS22, RNA in situ) PMID:14681479
- Cdk13: (TS28, knock-in reporter) PMID:31440507
- Fgd1: (TS28, RT-PCR)
- Adamts4: (TS28, RT-PCR)
- Agps: (TS22, RNA in situ) PMID:14681479
- Pcgf2: (TS28, knock-in reporter) PMID:24194600
- Itga5: (TS28, RT-PCR); (TS23, RNA in situ) PMID:21267068
- Nek2: (TS28, knock-in reporter) PMID:24194600
- Irf9: (TS28, RT-PCR)
- Treh: (TS22, RNA in situ) PMID:14681479
- Snw1: (TS22, RNA in situ) PMID:14681479
- Zfp825: (TS23, RNA in situ)
- Trim33: (TS23, RNA in situ)
- Hmbs: (TS28, knock-in reporter) PMID:24194600
- Notch4: (TS28, RT-PCR)
- Acta1: (TS28, RT-PCR); (TS27, RNA in situ); 1 more
- Mitf: (TS28, RT-PCR)
- Dach2: (TS23, RNA in situ) PMID:21267068
- Cbfb: (TS22, RNA in situ) PMID:14681479
- Prdm4 (PR domain containing 4): (TS23, RNA in situ)
- Foxl1 (forkhead box L1): (TS23, RNA in situ); (TS22, RNA in situ) PMID:14681479
- Dnajc9: (TS28, knock-in reporter) PMID:24194600
- Adh1: (TS26, RNA in situ); (TS22, RNA in situ) PMID:14681479; 2 more
- Lancl1: (TS22, RNA in situ) PMID:14681479
- Zbtb7b: (TS23, RNA in situ)
- Zbtb5: (TS23, RNA in situ)
- Prdx1: (TS22, RNA in situ) PMID:14681479
- Asprv1: (TS28, RT-PCR) PMID:16837463
- Pi4ka: (TS28, knock-in reporter) PMID:24194600
- Slc44a1: (TS23, RNA in situ) PMID:21267068
- Gcat (glycine C-acetyltransferase (2-amino-3-ketobutyrate-coenzyme A ligase)): (TS22, RNA in situ) PMID:14681479
- Ska2: (TS28, knock-in reporter) PMID:24194600
- Slc16a7 (solute carrier family 16 (monocarboxylic acid transporters), member 7): (TS22, RNA in situ) PMID:14681479
- Tenm3: (TS22, RNA in situ) PMID:14681479
- Por: (TS22, RNA in situ) PMID:14681479
- Kremen1: (TS22, RNA in situ) PMID:14681479
- Lsr: (TS23, RNA in situ) PMID:21267068
- Slc2a3: (TS28, RT-PCR)
- Chek2: (TS23, RNA in situ)
- Apoe: (TS28, RT-PCR)
- Ppp6r2: (TS28, knock-in reporter) PMID:24194600
- Zbtb43 (zinc finger and BTB domain containing 43): (TS23, RNA in situ); (TS28, knock-in reporter) PMID:24194600
- Gnb1: (TS28, RT-PCR)
- Ppa1: (TS23, RNA in situ) PMID:21267068
- Cobl: (TS23, RNA in situ) PMID:21267068
- Gpi1: (TS22, RNA in situ) PMID:14681479
- Ascl2: (TS23, RNA in situ)
- Zfp563: (TS23, RNA in situ)
- Ppp4r2: (TS28, knock-in reporter) PMID:24194600
- Cnot6l: (TS28, western) PMID:21741365
- Bhlha9: (TS23, RNA in situ)
- Trim68: (TS23, RNA in situ)
- Hivep2: (TS23, RNA in situ)
- Capn7: (TS28, knock-in reporter); (TS28, RT-PCR)
- Zfp329: (TS23, RNA in situ)
- Dcun1d4: (TS23, RNA in situ)
- Bcl2: (TS28, RT-PCR)
- Prdm1: (TS23, RNA in situ)
- Parm1: (TS23, RNA in situ) PMID:21267068
- Hoxb9: (TS28, RT-PCR)
- Zfp653: (TS23, RNA in situ)
- Eef1akmt2: (TS28, knock-in reporter) PMID:24194600
- Syn3: (TS28, knock-in reporter) PMID:24194600
- Itga7: (TS28, RT-PCR)
- Msto1: (TS22, RNA in situ) PMID:14681479
- Fgfr1: (TS28, RT-PCR); (TS22, RNA in situ) PMID:14681479; 1 more
- Klf17: (TS23, RNA in situ)
- Fosl2: (TS23, RNA in situ)
- Mbnl3: (TS23, RNA in situ); (TS24, RNA in situ) PMID:12915312
- En1: (TS28, RT-PCR)
- Tmem79 (transmembrane protein 79): (TS28, knock-in reporter) PMID:24194600
- Ascl1: (TS23, RNA in situ)
- Prxl2a: (TS23, RNA in situ) PMID:21267068
- Ifitm3: (TS23, RNA in situ)
- Grik5: (TS23, RNA in situ); (TS28, knock-in reporter); 1 more
- Mme: (TS28, RT-PCR)
- Pknox2: (TS23, RNA in situ)
- Gabpa: (TS22, RNA in situ) PMID:12466854; (TS22, RNA in situ) PMID:14681479
- Nfyb (nuclear transcription factor-Y beta): (TS23, RNA in situ)
- Zfp398: (TS23, RNA in situ)
- Man2b1 (mannosidase 2, alpha B1): (TS22, RNA in situ) PMID:14681479
- Hmx2: (TS23, RNA in situ)
- H2-D1: (TS28, RT-PCR); (TS23, RNA in situ)
- Crim1: (TS23, RNA in situ)
- Ypel3: (TS28, knock-in reporter) PMID:24194600
- Rorc: (TS23, RNA in situ)
- Rps4x: (TS28, RT-PCR)
- Drp2: (TS28, RT-PCR)
- Ywhae: (TS22, RNA in situ) PMID:14681479
- Fah: (TS22, RNA in situ) PMID:14681479
- Hdac2: (TS26, RT-PCR) PMID:19494835; (TS22, RT-PCR) PMID:19494835; 2 more
- Trim30a: (TS23, RNA in situ)
- Gsc: (TS23, RNA in situ)
- Naip2: (TS23, RNA in situ)
- Ubr4: (TS22, RNA in situ) PMID:14681479
- Birc5: (TS23, RNA in situ); (TS22, RNA in situ) PMID:14681479
- Prpf6: (TS28, knock-in reporter) PMID:24194600
- Foxk2: (TS23, RNA in situ)
- Igsf5: (TS22, RNA in situ) PMID:14681479
- Me1: (TS22, RNA in situ) PMID:14681479
- Lypla2 (lysophospholipase 2): (TS22, RNA in situ) PMID:14681479
- Serpinf1: (TS22, RNA in situ) PMID:14681479
- Zfp111: (TS23, RNA in situ)
- Ptger3 (prostaglandin E receptor 3 (subtype EP3)): (TS28, RT-PCR)
- Naaladl2 (N-acetylated alpha-linked acidic dipeptidase-like 2): (TS23, RNA in situ) PMID:21267068
- Fam217b: (TS28, knock-in reporter) PMID:24194600
- Tgfbr1: (TS28, RT-PCR); (TS28, knock-in reporter)
- Btbd1: (TS28, knock-in reporter) PMID:24194600
- Mns1: (TS28, RT-PCR)
- Lysmd2: (TS23, RNA in situ) PMID:21267068
- Cox4i1: (TS28, RT-PCR); (TS22, RNA in situ) PMID:14681479
- Pknox1: (TS22, RNA in situ) PMID:12466854; (TS23, RNA in situ)
- Rhbdl2: (TS28, knock-in reporter) PMID:24194600
- Gpr37: (TS28, RT-PCR)
- Adamts5: (TS28, RT-PCR); (TS28, knock-in reporter)
- Olig3: (TS23, RNA in situ)
- B4galt6: (TS22, RNA in situ) PMID:14681479
- Gtf2h3: (TS23, RNA in situ)
- Ddx3x: (TS22, RNA in situ) PMID:14681479; (TS28, RT-PCR)
- Ppcdc: (TS22, RNA in situ) PMID:14681479
- Acsl3: (TS22, RNA in situ) PMID:14681479
- Pou6f1: (TS23, RNA in situ)
- Adgrf5 (adhesion G protein-coupled receptor F5): (TS28, RT-PCR) PMID:23590306
- Nr1d1: (TS23, RNA in situ)
- Cebpa: (TS23, RNA in situ)
- Hook2: (TS23, RNA in situ) PMID:21267068
- Zmat2: (TS23, RNA in situ)
- Ing3: (TS23, RNA in situ)
- Ensa: (TS23, RNA in situ)
- Fbxo11: (TS23, RNA in situ)
- Ptbp2: (TS22, RNA in situ) PMID:14681479
- Msx1: (TS23, RNA in situ)
- Gfra1: (TS23, RNA in situ) PMID:21267068
- C1galt1: (TS23, RNA in situ) PMID:21267068; (TS22, RNA in situ) PMID:14681479
- Cd44: (TS28, RT-PCR)
- Pax7: (TS23, RNA in situ); (TS22, RNA in situ) PMID:14681479; 1 more
- Mansc1: (TS22, RNA in situ) PMID:14681479
- Fadd: (TS28, RT-PCR)
- Krabd3: (TS23, RNA in situ)
- Mdm2: (TS23, RNA in situ); (TS28, RT-PCR)
- Pdx1: (TS28, RT-PCR)
- Abi1: (TS28, RT-PCR)
- Rarres2: (TS23, RNA in situ)
- Mtf1: (TS28, knock-in reporter) PMID:24194600; (TS23, RNA in situ)
- Ly6a: (TS28, RT-PCR) PMID:26540309
- Cyp26b1: (TS23, RNA in situ) PMID:18393306; (TS25, RNA in situ) PMID:18393306; 1 more
- Impa1: (TS22, RNA in situ) PMID:14681479
- Ing1 (inhibitor of growth family, member 1): (TS23, RNA in situ)
- Stab1: (TS23, RNA in situ)
- Gsdme: (TS28, RT-PCR)
- Ppil1: (TS23, RNA in situ) PMID:21267068
- Taf7l: (TS23, RNA in situ)
- Haus6: (TS22, RNA in situ) PMID:14681479
- Vegfc: (TS23, RNA in situ)
- Slc39a7: (TS28, knock-in reporter) PMID:24194600
- Odc1: (TS22, RNA in situ) PMID:14681479; (TS28, knock-in reporter) PMID:24194600
- Jak2: (TS28, RT-PCR)
- Mrpl24 (mitochondrial ribosomal protein L24): (TS23, RNA in situ)
- Spata2: (TS28, knock-in reporter) PMID:24194600
- Col4a5: (TS23, RNA in situ) PMID:21267068
- Bmal1: (TS23, RNA in situ)
- Tac1 (tachykinin 1): (TS26, immunohistochemistry) PMID:16142452
- 2210408I21Rik: (TS28, knock-in reporter) PMID:24194600
- Vdac2: (TS22, RNA in situ) PMID:14681479
- Gjb6: (TS23, RNA in situ); (TS27, RNA in situ)
- Phf3: (TS23, RNA in situ)
- Fus (fused in sarcoma): (TS23, RNA in situ)
- Zfp251: (TS23, RNA in situ)
- Eea1: (TS23, RNA in situ)
- Ehf: (TS23, RNA in situ); (TS23, RNA in situ) PMID:21267068
- Trip4: (TS23, RNA in situ)
- Zmym4: (TS23, RNA in situ)
- Ccdc28a: (TS28, knock-in reporter) PMID:24194600
- Naip1 (NLR family, apoptosis inhibitory protein 1): (TS28, RT-PCR)
- Thap1 (THAP domain containing, apoptosis associated protein 1): (TS23, RNA in situ)
- Dcxr (dicarbonyl L-xylulose reductase): (TS28, knock-in reporter) PMID:24194600
- Itgb3: (TS23, RNA in situ) PMID:21267068
- Myom1: (TS22, RNA in situ) PMID:14681479
- Zfp467: (TS23, RNA in situ)
- Brca1: (TS23, RNA in situ); (TS28, RT-PCR)
- Mmp16: (TS28, RT-PCR)
- Zkscan3 (zinc finger with KRAB and SCAN domains 3): (TS23, RNA in situ)
- Cd55: (TS28, RT-PCR)
- Hmbox1: (TS23, RNA in situ)
- Cep83: (TS28, knock-in reporter) PMID:24194600
- Gpsm1: (TS28, knock-in reporter) PMID:24194600
- Ptprs: (TS28, knock-in reporter) PMID:24194600
- Tcf7l1: (TS22, RNA in situ) PMID:14681479
- Ikbkb: (TS23, RNA in situ)
- Mmrn1: (TS28, RT-PCR) PMID:14996434
- Tppp: (TS28, knock-in reporter) PMID:24194600
- Reg3g: (TS26, RT-PCR) PMID:19494835
- Hoxa7: (TS28, RT-PCR)
- Jak3: (TS28, RT-PCR)
- Fastkd5 (FAST kinase domains 5): (TS28, knock-in reporter) PMID:24194600
- Galnt18 (polypeptide N-acetylgalactosaminyltransferase 18): (TS22, RNA in situ) PMID:14681479
- Strn3: (TS28, knock-in reporter) PMID:24194600
- Mrpl22: (TS28, knock-in reporter) PMID:24194600
- Sgpl1: (TS28, knock-in reporter) PMID:24194600
- Ylpm1: (TS28, knock-in reporter) PMID:24194600
- Pmch: (TS28, knock-in reporter) PMID:24194600
- Cp: (TS28, RT-PCR)
- Phb2: (TS23, RNA in situ)
- Srebf1: (TS23, RNA in situ); (TS22, RNA in situ) PMID:14681479
- Tfdp2: (TS23, western) PMID:15282318
- Smarcd2: (TS28, knock-in reporter) PMID:24194600; (TS23, RNA in situ) PMID:21267068
- Mtcp1: (TS28, RT-PCR)
- Pafah1b2: (TS28, RT-PCR); (TS22, RNA in situ) PMID:14681479
- Mmp9: (TS26, RT-PCR) PMID:19303107
- Parp8: (TS23, RNA in situ) PMID:21267068; (TS28, knock-in reporter) PMID:24194600
- Gal: (TS28, RT-PCR); (TS28, knock-in reporter) PMID:24194600
- Pla2g4a: (TS22, RNA in situ) PMID:14681479
- Acox1: (TS22, RNA in situ) PMID:14681479
- Npr1: (TS22, RNA in situ) PMID:14681479
- Wiz (widely-interspaced zinc finger motifs): (TS23, RNA in situ)
- Tjp1: (TS28, RT-PCR)
- Slc1a1: (TS28, RT-PCR); (TS28, knock-in reporter) PMID:24194600
- Cacng4: (TS28, RT-PCR)
- Zbbx: (TS23, RNA in situ)
- Rbm4: (TS23, RNA in situ)
- Bnc2: (TS27, knock-in reporter) PMID:26923665
- Tlx3: (TS23, RNA in situ)
- Hsd11b2: (TS22, RNA in situ) PMID:14681479
- Ube2e1: (TS23, RNA in situ) PMID:21267068
- Ctsd: (TS23, RNA in situ)
- 4930529C04Rik: (TS23, RNA in situ)
- Srd5a3: (TS28, knock-in reporter) PMID:24194600
- Pcx: (TS22, RNA in situ) PMID:14681479
- Wt1: (TS23, RNA in situ) PMID:8382938; (TS23, RNA in situ); 1 more
- Ndufb3: (TS22, RNA in situ) PMID:14681479
- Prr5l (proline rich 5 like): (TS27, RNA in situ); (TS23, RNA in situ)
- Mettl28: (TS28, knock-in reporter) PMID:24194600
- Hsf4: (TS23, RNA in situ)
- Col4a1: (TS28, RT-PCR); (TS22, RNA in situ) PMID:14681479
- Xrcc1: (TS28, RT-PCR)
- Trp53rkb: (TS23, RNA in situ)
- Nbn: (TS23, RNA in situ)
- Dpysl4: (TS22, RNA in situ) PMID:14681479
- Semg1: (TS28, knock-in reporter) PMID:24194600
- Upk1b: (TS22, RT-PCR) PMID:19494835; (TS24, RT-PCR) PMID:19494835; 5 more
- Reep6: (TS23, RNA in situ) PMID:21267068
- Wnt7b: (TS22, RNA in situ) PMID:14681479; (TS22, RNA in situ) PMID:17953485
- Zfp93: (TS23, RNA in situ)
- Zkscan2: (TS23, RNA in situ)
- Zfp334: (TS23, RNA in situ)
- Alx1 (ALX homeobox 1): (TS23, RNA in situ)
- Ptch1: (TS22, RNA in situ); (TS23, RNA in situ) PMID:21267068; 1 more
- Rfx3: (TS23, RNA in situ)
- Scamp5: (TS28, knock-in reporter) PMID:24194600
- Otp: (TS22, RNA in situ) PMID:14681479; (TS23, RNA in situ)
- Aip: (TS23, RNA in situ)
- Hars1: (TS22, RNA in situ) PMID:14681479; (TS28, RT-PCR)
- Polr1e: (TS23, RNA in situ)
- Kif11 (kinesin family member 11): (TS22, RNA in situ) PMID:14681479
- Nefl: (TS28, RT-PCR); (TS23, RNA in situ) PMID:21267068
- Slc5a3 (solute carrier family 5 (inositol transporters), member 3): (TS22, RNA in situ) PMID:14681479
- Tgfbr2: (TS23, RNA in situ) PMID:8541216
- Esrra: (TS23, RNA in situ); (TS28, knock-in reporter) PMID:24194600; 1 more
- Shh: (TS28, RNA in situ); (TS26, RNA in situ); 6 more
- Itga4: (TS22, RNA in situ) PMID:14681479; (TS28, RT-PCR)
- Sh3tc2 (SH3 domain and tetratricopeptide repeats 2): (TS28, knock-in reporter) PMID:24194600
- Rps29: (TS28, RT-PCR)
- Rnf34: (TS23, RNA in situ)
- Rnf167 (ring finger protein 167): (TS23, RNA in situ)
- H2bc4: (TS22, RNA in situ) PMID:14681479
- Rad18: (TS23, RNA in situ)
- Tesk2: (TS22, RNA in situ) PMID:14681479
- Atr: (TS28, knock-in reporter) PMID:24194600
- E2f3: (TS22, RNA in situ) PMID:14681479; (TS23, RNA in situ)
- Abcf2: (TS22, RNA in situ) PMID:14681479
- Trpv1: (TS25, western) PMID:16142452; (TS24, immunohistochemistry) PMID:16142452; 5 more
- Ca3: (TS22, RNA in situ) PMID:14681479
- Creb3l1: (TS23, RNA in situ)
- Fh1: (TS22, RNA in situ) PMID:14681479
- Gm2381: (TS23, RNA in situ)
- Tnfrsf12a: (TS23, RNA in situ)
- Ppme1: (TS23, RNA in situ) PMID:21267068
- Aff4: (TS23, RNA in situ); (TS22, RNA in situ) PMID:14681479
- Prkacb: (TS28, RT-PCR)
- Galnt1: (TS22, RNA in situ) PMID:14681479
- Clec14a: (TS23, RNA in situ) PMID:21267068
- Smurf2: (TS23, RNA in situ)
- Nos1: (TS27, RT-PCR) PMID:30885509; (TS28, RT-PCR)
- Meox2: (TS23, immunohistochemistry) PMID:9118475
- Dlx3: (TS22, RNA in situ) PMID:14681479; (TS23, RNA in situ)
- Mtmr6: (TS22, RNA in situ) PMID:14681479
- Aplnr: (TS28, knock-in reporter) PMID:24194600
- Zbtb16: (TS23, RNA in situ)
- Trp53: (TS28, RT-PCR)
- Pnpo: (TS22, RNA in situ) PMID:14681479
- Il34: (TS28, RT-PCR) PMID:20504948
- Etv3 (ets variant 3): (TS23, RNA in situ)
- Sp3: (TS23, RNA in situ)
- Tbc1d4: (TS28, knock-in reporter) PMID:24194600
- Hif3a: (TS23, RNA in situ)
- Uts2 (urotensin 2): (TS28, knock-in reporter) PMID:24194600
- Fgfr2: (TS22, RNA in situ) PMID:14681479
- Tank: (TS28, RT-PCR)
- Mdh1: (TS22, RNA in situ) PMID:14681479
- Pax9: (TS23, RNA in situ)
- Zfp62: (TS23, RNA in situ)
- Tmem184b: (TS28, knock-in reporter) PMID:24194600
- Bmi1: (TS23, RNA in situ); (TS28, knock-in reporter) PMID:24194600
- Cstb: (TS23, RNA in situ) PMID:21267068; (TS22, RNA in situ) PMID:14681479; 1 more
- Cdk9: (TS28, knock-in reporter) PMID:24194600
- Adcy2: (TS22, RNA in situ) PMID:14681479
- Ache: (TS28, RT-PCR)
- Ddrgk1: (TS28, knock-in reporter) PMID:24194600
- Cep170b: (TS23, RNA in situ) PMID:21267068
- Ighmbp2: (TS23, RNA in situ)
- Hoxc9: (TS23, RNA in situ); (TS28, RT-PCR)
- Cgn: (TS28, knock-in reporter) PMID:24194600
- Agtr2: (TS26, RT-PCR) PMID:15331365
- Foxn3: (TS23, RNA in situ)
- Plpp3: (TS22, RNA in situ) PMID:14681479; (TS23, RNA in situ) PMID:21267068
- Slc35g1: (TS28, knock-in reporter) PMID:24194600
- Cdh2 (cadherin 2): (TS22, RNA in situ) PMID:14681479; (TS26, RT-PCR) PMID:19303107
- Plekhh1: (TS23, RNA in situ); (TS27, RNA in situ)
- Lef1: (TS22, RNA in situ); (TS22, RNA in situ) PMID:14681479; 1 more
- Kcnj3: (TS28, RT-PCR)
- Stat2: (TS23, RNA in situ)
- Cracr2a: (TS28, knock-in reporter) PMID:24194600
- Itga8: (TS28, knock-in reporter) PMID:24194600
- Ogfrl1: (TS23, RNA in situ)
- Tbx3: (TS23, RNA in situ) PMID:21267068
- Acaa2: (TS23, RNA in situ) PMID:21267068; (TS22, RNA in situ) PMID:14681479
- Kars1: (TS22, RNA in situ) PMID:14681479
- Sugt1: (TS28, knock-in reporter) PMID:24194600
- Timp2: (TS22, RNA in situ) PMID:9285822
- Zfp113: (TS23, RNA in situ)
- Gdnf: (TS28, RT-PCR)
- Myog: (TS23, RNA in situ)
- Elavl2: (TS28, RT-PCR)
- Slc6a13: (TS28, RT-PCR)
- Meis1: (TS23, RNA in situ)
- Dpyd (dihydropyrimidine dehydrogenase): (TS22, RNA in situ) PMID:14681479
- Plpp6: (TS28, knock-in reporter) PMID:24194600
- Arf4: (TS28, knock-in reporter) PMID:24194600
- Nme7: (TS22, RNA in situ) PMID:14681479
- Hoxa6: (TS23, RNA in situ); (TS28, RT-PCR)
- Faap100 (Fanconi anemia core complex associated protein 100): (TS23, RNA in situ) PMID:21267068
- Spen: (TS23, RNA in situ)
- Mthfd1l: (TS22, RNA in situ) PMID:14681479
- Efemp2: (TS28, RT-PCR); (TS28, knock-in reporter)
- Ap1g1: (TS28, knock-in reporter) PMID:24194600
- Pde5a: (TS22, RNA in situ) PMID:14681479
- Gpx8: (TS22, RNA in situ) PMID:14681479
- Chd4: (TS23, RNA in situ)
- Lrch1: (TS28, knock-in reporter) PMID:24194600
- Zfp41: (TS23, RNA in situ)
- Mir7-2: (TS28, RT-PCR) PMID:30982661
- Ppm1f: (TS28, RT-PCR)
- Cd4: (TS28, RT-PCR)
- Guca2a: (TS23, RNA in situ) PMID:21267068
- Bptf: (TS23, RNA in situ)
- Six2: (TS23, RNA in situ)
- Dmap1: (TS28, knock-in reporter) PMID:24194600
- Zfp697: (TS23, RNA in situ)
- Igsf9: (TS23, RNA in situ) PMID:21267068
- Tcaf2: (TS23, RNA in situ) PMID:21267068
- Rhod: (TS28, RT-PCR)
- Zfand6: (TS23, RNA in situ)
- Tal1: (TS27, immunohistochemistry) PMID:8118024
- Nfx1: (TS23, RNA in situ)
- Zfp758: (TS23, RNA in situ)
- Zfp91: (TS23, RNA in situ)
- Pcyt2: (TS22, RNA in situ) PMID:14681479
- Hras: (TS28, RT-PCR) PMID:28117393
- Parpbp: (TS28, knock-in reporter) PMID:24194600
- Suclg1: (TS22, RNA in situ) PMID:14681479
- Tm4sf4: (TS28, knock-in reporter) PMID:24194600
- Hs6st2: (TS23, RNA in situ); (TS27, RNA in situ)
- Hook3: (TS23, RNA in situ)
- Col9a1: (TS28, RNA in situ); (TS23, RNA in situ) PMID:21267068
- Rhox5: (TS22, RNA in situ) PMID:14681479
- Kif1a: (TS23, RNA in situ)
- Serpinb2: (TS28, immunohistochemistry) PMID:8902998; (TS28, RT-PCR) PMID:8902998
- Idi1: (TS22, RNA in situ) PMID:14681479
- Tsc22d4: (TS23, RNA in situ)
- Schip1: (TS23, RNA in situ); (TS23, RNA in situ) PMID:21267068
- Ptger1: (TS28, RT-PCR)
- Mtmr1: (TS28, RT-PCR); (TS28, knock-in reporter)
- Egr3: (TS23, RNA in situ)
- Vti1a: (TS28, knock-in reporter) PMID:24194600
- Upk2: (TS22, RT-PCR) PMID:19494835; (TS24, RT-PCR) PMID:19494835; 1 more
- B3galnt1: (TS28, RT-PCR)
- Lmo1 (LIM domain only 1): (TS23, RNA in situ)
- Taf8 (TATA-box binding protein associated factor 8): (TS28, knock-in reporter) PMID:24194600
- Ssr1: (TS23, RNA in situ)
- Arpc5l (actin related protein 2/3 complex, subunit 5-like): (TS28, knock-in reporter) PMID:24194600
- Ctsc: (TS28, RT-PCR)
- Setd4 (SET domain containing 4): (TS22, RNA in situ) PMID:12466854
- Polr2m: (TS23, RNA in situ)
- Pon1: (TS28, RT-PCR)
- Mnt: (TS23, RNA in situ)
- Brd2: (TS23, RNA in situ)
- Slc50a1 (solute carrier family 50 (sugar transporter), member 1): (TS28, knock-in reporter) PMID:24194600
- Zfp292: (TS23, RNA in situ)
- Mecom: (TS22, RNA in situ) PMID:14681479
- Rerg (RAS-like, estrogen-regulated, growth-inhibitor): (TS23, RNA in situ) PMID:21267068
- Arhgef10: (TS28, knock-in reporter) PMID:24194600
- Cdh17: (TS23, RNA in situ)
- Cnot4: (TS23, RNA in situ)
- Tmem238l: (TS23, RNA in situ); (TS27, RNA in situ)
- D1Pas1: (TS28, knock-in reporter) PMID:24194600
- Gsx2: (TS23, RNA in situ)
- Chuk: (TS28, RT-PCR)
- Cdk1: (TS22, RNA in situ) PMID:14681479
- Tor1a: (TS27, western) PMID:16364897
- Ctsl: (TS22, RNA in situ) PMID:14681479
- Hoxa11: (TS23, RNA in situ)
- Mir322 (microRNA 322): (TS22, RT-PCR) PMID:27512039
- Dram1: (TS28, knock-in reporter) PMID:24194600
- Tyw1: (TS28, knock-in reporter) PMID:24194600
- Msln: (TS23, RNA in situ) PMID:21267068
- Htr1a: (TS28, RT-PCR)
- Tgm2: (TS23, RNA in situ) PMID:21267068
- Faim2 (Fas apoptotic inhibitory molecule 2): (TS28, RT-PCR)
- Dnm3os: (TS28, RT-PCR) PMID:20534588; (TS23, RNA in situ)
- Kit: (TS22, RNA in situ) PMID:14681479
- Mapk3: (TS28, RT-PCR); (TS22, RNA in situ) PMID:14681479
- Zzef1: (TS28, knock-in reporter) PMID:24194600
- Dad1: (TS28, RT-PCR); (TS23, RNA in situ)
- Tm7sf3: (TS22, RNA in situ) PMID:14681479
- Galp: (TS28, knock-in reporter) PMID:24194600
- Mmp7: (TS28, RT-PCR)
- Gapdh: (TS22, RNA in situ) PMID:14681479
- Prkab1: (TS28, knock-in reporter) PMID:24194600
- Morf4l2: (TS23, RNA in situ)
- Zbtb24: (TS23, RNA in situ)
- Ptn: (TS28, RT-PCR) PMID:9325176; (TS28, RT-PCR)
- Esx1: (TS23, RNA in situ)
- Tmco6: (TS28, knock-in reporter) PMID:24194600
- Cnn1 (calponin 1): (TS26, RNA in situ) PMID:8550594; (TS28, RT-PCR) PMID:22157009; 2 more
- Uqcrh: (TS22, RNA in situ) PMID:14681479; (TS23, RNA in situ) PMID:21267068
- Hmgb3: (TS23, RNA in situ)
- Acsm2: (TS28, knock-in reporter) PMID:24194600
- Dusp1: (TS22, RNA in situ) PMID:14681479
- Lypd6b: (TS28, knock-in reporter) PMID:24194600
- Twf1: (TS22, RNA in situ) PMID:14681479
- Cxcl16: (TS23, RNA in situ)
- Sppl2a: (TS23, RNA in situ)
- Rab11fip5: (TS28, knock-in reporter) PMID:24194600
- Scn9a: (TS28, RT-PCR); (TS28, knock-in reporter)
- Map3k1 (mitogen-activated protein kinase kinase kinase 1): (TS28, RT-PCR)
- Ghr: (TS28, RT-PCR)
- Fuca1: (TS22, RNA in situ) PMID:14681479
- Zfp410: (TS23, RNA in situ)
- Rgs5: (TS28, knock-in reporter); (TS28, RT-PCR); 1 more
- Dvl3: (TS28, RT-PCR)
- Krt16: (TS23, RNA in situ) PMID:21267068
- Zfp449: (TS28, RT-PCR) PMID:25546433; (TS23, RNA in situ)
- Timm8b: (TS23, RNA in situ)
- Atp5pb: (TS22, RNA in situ) PMID:14681479
- Eif4h: (TS23, RNA in situ)
- Cilk1: (TS28, knock-in reporter) PMID:24194600
- Aacs: (TS22, RNA in situ) PMID:14681479
- Caskin1: (TS28, knock-in reporter) PMID:24194600
- Rassf8: (TS23, RNA in situ); (TS28, knock-in reporter) PMID:24194600
- Fjx1: (TS28, knock-in reporter) PMID:24194600
- Zfp37: (TS23, RNA in situ)
- Amer1: (TS22, RNA in situ) PMID:20503382
- Tmem248: (TS28, knock-in reporter) PMID:24194600
- Tmem100: (TS23, RNA in situ)
- Nme6: (TS28, knock-in reporter) PMID:24194600
- Klf4: (TS23, RNA in situ); (TS23, RNA in situ) PMID:21267068
- Mybl2: (TS23, RNA in situ); (TS28, knock-in reporter) PMID:24194600
- G6pd2 (glucose-6-phosphate dehydrogenase 2): (TS22, RNA in situ) PMID:14681479
- Tut1: (TS23, RNA in situ)
- Krt14: (TS28, knock-in reporter) PMID:24194600
- Tcf21 (transcription factor 21): (TS28, RNA in situ) PMID:9545521; (TS28, northern) PMID:9733105
- Igh-V7183: (TS28, RT-PCR)
- Gys1: (TS22, RNA in situ) PMID:14681479
- Nrip1: (TS22, RNA in situ) PMID:14681479
- Top3a: (TS28, knock-in reporter) PMID:24194600
- Fos: (TS23, RNA in situ); (TS28, RT-PCR)
- Smim8: (TS28, knock-in reporter) PMID:24194600
- Hic1: (TS23, RNA in situ); (TS28, RT-PCR) PMID:21309068
- Foxc1: (TS23, RNA in situ)
- Pcdh7: (TS23, RNA in situ) PMID:21267068
- 2610021A01Rik: (TS23, RNA in situ)
- Alcam: (TS23, RNA in situ) PMID:21267068
- Pax1: (TS23, RNA in situ)
- Myo5b (myosin VB): (TS27, RNA in situ)
- Hspb7: (TS22, RNA in situ) PMID:14681479
- Cmtm4: (TS23, RNA in situ) PMID:21267068
- Tspan4: (TS23, RNA in situ) PMID:21267068
- Csrp1: (TS23, RNA in situ) PMID:21267068; (TS23, RNA in situ); 1 more
- Gsn: (TS22, RNA in situ) PMID:14681479
- Tex2: (TS28, knock-in reporter) PMID:24194600
- Rnf114 (ring finger protein 114): (TS23, RNA in situ)
- Cttnbp2nl: (TS23, RNA in situ) PMID:21267068
- Cftr: (TS28, RT-PCR)
- Cyb5r1: (TS22, RNA in situ) PMID:14681479
- Pdia3: (TS28, RT-PCR)
- Muc17: (TS23, RNA in situ)
- Tmx2: (TS28, knock-in reporter) PMID:24194600
- P4ha1: (TS22, RNA in situ) PMID:14681479
- Mapk9: (TS23, RNA in situ)
- Ccn2: (TS23, RNA in situ) PMID:21267068
- Zfp386: (TS23, RNA in situ)
- Nras: (TS28, RT-PCR) PMID:28117393
- Bcl2l2: (TS28, RT-PCR)
- Hoxd8: (TS23, RNA in situ)
- Lpp: (TS28, knock-in reporter) PMID:24194600; (TS23, RNA in situ)
- Tshz3: (TS24, RNA in situ) PMID:39420202; (TS26, RNA in situ) PMID:39420202; 1 more
- Klf11: (TS23, RNA in situ)
- Mapre1: (TS28, RT-PCR)
- Septin5: (TS28, knock-in reporter) PMID:24194600; (TS22, RNA in situ) PMID:14681479
- Meis2: (TS22, RNA in situ) PMID:14681479; (TS23, RNA in situ)
- Phf23: (TS23, RNA in situ)
- Os9: (TS22, RNA in situ) PMID:14681479
- Sox30: (TS23, RNA in situ)
- Arhgap12: (TS23, RNA in situ) PMID:21267068
- Ldb2: (TS23, RNA in situ)
- Zfp40: (TS23, RNA in situ)
- Map2k7: (TS23, RNA in situ)
- Plxna3: (TS22, RNA in situ) PMID:14681479; (TS23, RNA in situ)
- Lpar6: (TS28, knock-in reporter) PMID:24194600
- Rad1: (TS28, knock-in reporter) PMID:24194600
- Commd3: (TS23, RNA in situ)
- Tfe3: (TS23, RNA in situ)
- Rnf17: (TS23, RNA in situ)
- Cdk5: (TS22, RNA in situ) PMID:14681479; (TS28, RT-PCR)
- B3gat2 (beta-1,3-glucuronyltransferase 2): (TS22, RNA in situ) PMID:14681479
- Ocln: (TS28, RT-PCR); (TS22, RNA in situ) PMID:14681479
- Med28: (TS28, knock-in reporter) PMID:24194600
- Thra: (TS28, knock-in reporter) PMID:24194600; (TS23, RNA in situ); 1 more
- Hoxa10: (TS28, RT-PCR); (TS23, RNA in situ)
- Cst6: (TS28, RT-PCR) PMID:12393798
- Efs: (TS28, RT-PCR)

Structure: bladder
The bladder (BL) (TS:22-TS:28) is comprised of urothelium of bladder (subdivided into layers and cell types), lamina propria of bladder (subdivided into layers), detrusor muscle of bladder and surrounded by an outer layer of bladder (subdivided into serosa of bladder or adventitia of bladder). Also includes vasculature of bladder and nerve of bladder. Derived from primitive bladder (TS:19-21). Bladder is also subdivided into regions; bladder fundus and bladder neck (subdivided into bladder trigone and ventral bladder neck). Part of the urogenital sinus and part of the urinary system.
Identifier: EMAPA:18321
Parent terms: part of urinary system; part of urogenital sinus; part of lower urinary tract
Child terms with annotated genes: urothelium of bladder (369); detrusor muscle of bladder (160); vasculature of bladder (48); lamina propria of bladder (136); nerve of bladder (15); bladder fundus (269); bladder wall (48); bladder mucosa (10); outer layer of bladder (79); bladder neck (197)
